Organism: Bos taurus
Source: Gene Ontology annotations
Aspect: biological process
Evidence codes: IBA biological aspect of ancestor; IEA electronic annotation; ISS sequence or structural similarity

Genes annotated directly (6):
- ADIPOQ (adiponectin, C1Q and collagen domain containing): involved in, ISS
- ADIG (adipogenin): involved in, ISS; IBA; ISS PMID:15567149
- FABP4 (fatty acid binding protein 4, adipocyte): involved in, ISS
- SLC39A13 (solute carrier family 39 member 13): involved in, ISS; IEA
- PPARG (peroxisome proliferator activated receptor gamma): involved in, ISS
- BCAT2 (branched chain amino acid transaminase 2): acts upstream of negative effect, ISS

Genes annotated directly: involved in, IEA (5):
ZNF423, PTGS2, CEBPB, ZNF516, YTHDC1

GO term: brown fat cell differentiation
The process in which a relatively unspecialized cell acquires specialized features of a brown adipocyte, an animal connective tissue cell involved in adaptive thermogenesis. Brown adipocytes contain multiple small droplets of triglycerides and a high number of mitochondria.
Identifier: GO:0050873
Synonyms: brown adipocyte cell differentiation; brown adipocyte differentiation
Parent terms: is a fat cell differentiation
